Disease: peripheral artery disease
Species: Danio rerio
Database: Alliance of Genome Resources disease annotations
Description: An artery disease that is characterized by build up of plaque in the arteries that carry blood to your head, organs, and limbs.
Identifier: DOID:0050830
Synonyms: peripheral arterial disease; peripheral arterial diseases; peripheral artery diseases
Parent terms: is a artery disease; is a atherosclerosis; is a peripheral vascular disease
Evidence codes: IEA electronic annotation

Associated genes (16):
- dab2ipa (DAB2 interacting protein a): implicated via orthology, IEA based on DAB2IP (Hsa)
- trpa1b (transient receptor potential cation channel, subfamily A, member 1b): marker via orthology, IEA based on Trpa1 (Rno)
- npy (neuropeptide Y): marker via orthology, IEA based on NPY (Hsa)
- b2m (beta-2-microglobulin): marker via orthology, IEA based on B2M (Hsa)
- mthfr (methylenetetrahydrofolate reductase (NAD(P)H)): implicated via orthology, IEA based on MTHFR (Hsa)
- npy2r (neuropeptide Y receptor Y2): marker via orthology, IEA based on NPY2R (Hsa)
- adipoqa (adiponectin, C1Q and collagen domain containing, a): marker via orthology, IEA based on ADIPOQ (Hsa)
- ccn1 (cellular communication network factor 1): marker via orthology, IEA based on CCN1 (Hsa)
- adipoqb (adiponectin, C1Q and collagen domain containing, b): marker via orthology, IEA based on ADIPOQ (Hsa)
- zmp:0000001138 (zmp:0000001138): marker via orthology, IEA based on B2M (Hsa)
- p2ry12 (purinergic receptor P2Y12): implicated via orthology, IEA based on P2RY12 (Hsa)
- dab2ipb (DAB2 interacting protein b): implicated via orthology, IEA based on DAB2IP (Hsa)
- trpa1a (transient receptor potential cation channel, subfamily A, member 1a): marker via orthology, IEA based on Trpa1 (Rno)
- npy2rl (neuropeptide Y receptor Y2, like): marker via orthology, IEA based on NPY2R (Hsa)
- npy1r (neuropeptide Y receptor Y1): marker via orthology, IEA based on NPY1R (Hsa)
- serpine1 (serpin peptidase inhibitor, clade E (nexin, plasminogen activator inhibitor type 1), member 1): marker via orthology, IEA based on SERPINE1 (Hsa)
